Disease: proteasome-associated autoinflammatory syndrome 1
Species: Xenopus tropicalis
Database: Alliance of Genome Resources disease annotations
Description: A proteasome-associated autoinflammatory syndrome that is characterized by early childhood onset of annular erythematous plaques on the face and extremities with subsequent development of partial lipodystrophy and laboratory evidence of immune dysregulation and that has material basis in homozygous or compound heterozygous mutation in the PSMB8 gene on chromosome 6p21. Digenic forms of PRAAS1 can be caused by heterozygous mutation in the PSMB8 gene and heterozygous mutation in either the PSMA3 gene on chromosome 14q23 or in the PSMB4 on chromosome 1q21.
Identifier: DOID:0050553
Synonyms: ALDD; autoinflammation, lipodystrophy, and dermatosis syndrome; CANDLE; chronic atypical neutrophilic dermatosis with lipodystrophy and elevated temperature syndrome; JMP syndrome; joint contractures, muscular atrophy, microcytic anemia, and panniculitis-induced lipodystrophy
Parent terms: is a autosomal recessive disease; is a proteasome-associated autoinflammatory syndrome; is a digenic disease
Evidence codes: IEA electronic annotation

Associated genes (3):
- psmb11 (proteasome (prosome, macropain) subunit, beta type, 11): implicated via orthology, IEA based on PRE2 (Sce)
- psmb5 (proteasome subunit beta 5): implicated via orthology, IEA based on PRE2 (Sce)
- psmb8 (proteasome 20S subunit beta 8): implicated via orthology, IEA based on PRE2 (Sce), PSMB8 (Hsa)
